Organism: Mus musculus
Source: MSigDB 2026.2.Mm, GO molecular function

Members (17):
- Kcnk10 (potassium channel, subfamily K, member 10)
- Kcnk2 (potassium channel, subfamily K, member 2)
- Kcnk4 (potassium channel, subfamily K, member 4)
- Piezo1 (piezo-type mechanosensitive ion channel component 1)
- Piezo2 (piezo-type mechanosensitive ion channel component 2)
- Tmc1 (transmembrane channel-like gene family 1)
- Tmc2 (transmembrane channel-like gene family 2)
- Tmc3 (transmembrane channel-like gene family 3)
- Tmc4 (transmembrane channel-like gene family 4)
- Tmc5 (transmembrane channel-like gene family 5)
- Tmc6 (transmembrane channel-like gene family 6)
- Tmc7 (transmembrane channel-like gene family 7)
- Tmc8 (transmembrane channel-like gene family 8)
- Tmem150c (transmembrane protein 150C)
- Tmem63a (transmembrane protein 63a)
- Tmem63b (transmembrane protein 63b)
- Trpv4 (transient receptor potential cation channel, subfamily V, member 4)

Gene set: GOMF_MECHANOSENSITIVE_MONOATOMIC_ION_CHANNEL_ACTIVITY
mechanosensitive monoatomic ion channel activity
Exact source: GO:0008381
